# Telomere Extension By Telomerase

Organism: Rattus norvegicus
Source: Reactome, Enrichment Map gene sets
Note: members projected from human orthologs

Genes (21):
Acd Ankrd28 Ccna1 Ccna2 Cdk2 Dkc1 Gar1 Nhp2 Nop10 Pif1 Pot1 Ppp6c Ppp6r3 Rtel1 Shq1 Terf1 Terf2 Terf2ip Tert Tinf2 Wrap53

Identifier: R-RNO-171319.1
